Organism: Schizosaccharomyces pombe
Source: PomBase single-locus phenotype annotations

Genes whose perturbation gives this phenotype (1):
- mto1 (gamma tubulin complex linker Mto1): mto1-9A1 (amino_acid_mutation, Not assayed or wild type, microscopy) PMID:19001497; mto1-9A2 (amino_acid_mutation, Not assayed or wild type, microscopy) PMID:19001497; mto1delta (deletion, microscopy) PMID:19001497; 1 more

Phenotype: cytoplasmic microtubules nucleated from eMTOC absent from cell
A cell phenotype observed in the vegetative growth phase of the life cycle in which the cell does not contain detectable cytoplasmic microtubules nucleated from the equatorial microtubule organizing center (eMTOC).
Identifier: FYPO:0004619
Synonyms: cytoplasmic microtubules nucleated from eMTOC absent from cell during vegetative growth; cytoplasmic microtubules nucleated from equatorial microtubule organizing center absent from cell
Parent terms: is a cytoplasmic microtubules absent from cell
